Transcription factor: mec-3 (Mechanosensory protein 3)
Species: Caenorhabditis elegans
Database: TFLink, small- and large-scale evidence

Targets (8):
emb-1, prp-19, atad-3, eel-1, nrde-2, spcs-3, tasp-1, ric-4
